# GO0007131 reciprocal meiotic recombination

Organism: Homo sapiens
Source: miEAA, miRWalk GO mature

microRNAs (53):
- hsa-let-7a-5p
- hsa-miR-1-3p
- hsa-miR-100-5p
- hsa-miR-101-3p
- hsa-miR-101-5p
- hsa-miR-103a-3p
- hsa-miR-106b-5p
- hsa-miR-122-5p
- hsa-miR-124-3p
- hsa-miR-149-5p
- hsa-miR-151a-3p
- hsa-miR-155-5p
- hsa-miR-15a-5p
- hsa-miR-16-5p
- hsa-miR-181a-5p
- hsa-miR-18a-5p
- hsa-miR-191-5p
- hsa-miR-192-5p
- hsa-miR-193b-3p
- hsa-miR-196b-5p
- hsa-miR-197-3p
- hsa-miR-19b-3p
- hsa-miR-20a-3p
- hsa-miR-21-5p
- hsa-miR-210-3p
- hsa-miR-215-5p
- hsa-miR-23b-3p
- hsa-miR-24-3p
- hsa-miR-26a-5p
- hsa-miR-26b-5p
- hsa-miR-296-3p
- hsa-miR-30a-5p
- hsa-miR-31-5p
- hsa-miR-3144-3p
- hsa-miR-324-3p
- hsa-miR-324-5p
- hsa-miR-326
- hsa-miR-335-5p
- hsa-miR-345-5p
- hsa-miR-346
- hsa-miR-34a-5p
- hsa-miR-373-3p
- hsa-miR-374a-5p
- hsa-miR-375-3p
- hsa-miR-421
- hsa-miR-484
- hsa-miR-615-3p
- hsa-miR-877-3p
- hsa-miR-92a-1-5p
- hsa-miR-92a-3p
- hsa-miR-92b-3p
- hsa-miR-93-3p
- hsa-miR-96-5p
